Organism: Homo sapiens
Source: DSigDB
Evidence: text mining of abstracts

Genes named with it (86):
- GP6 (glycoprotein VI platelet): PMID 23525438, 23525438, 23386130, 24394674, 19929130, 23197723
- MMP9 (matrix metallopeptidase 9): PMID 24890117, 24890117, 20689078, 21034856, 22068809, 21722092
- GIP (gastric inhibitory polypeptide): PMID 24285765, 20590744, 22411425, 24611684, 22339447
- IL6 (interleukin 6): PMID 21962804, 24107513, 24185678, 20824499, 21030718, 21839737
- MPO (myeloperoxidase): PMID 20189191, 24145089, 24145089, 23716892, 21549700, 24816434
- HLP (hyperkeratosis lenticularis perstans): PMID 22942318, 22126990, 21697463, 24100471, 21832258, 22339447
- GLI2 (GLI family zinc finger 2): PMID 24394674, 22392065, 20392866, 19851831, 22651256
- AURKB (aurora kinase B): PMID 21621740, 21890304, 21549699, 21396644, 22068032, 20185806
- PPARG (peroxisome proliferator activated receptor gamma): PMID 20144689, 20158088, 20158093, 21615901, 22715372, 22332542
- PNPLA3 (patatin like domain 3, 1-acylglycerol-3-phosphate O-acyltransferase): PMID 23142017, 24331528, 23439381, 20959530, 21962804, 22361751
- ACKR5 (atypical chemokine receptor 5): PMID 21962804, 21962804, 20371128, 20371128, 21030718, 21808640
- ADIPOR2 (adiponectin receptor 2): PMID 22971482, 21129760, 22820128, 21514306, 22120832
- POLD4 (DNA polymerase delta 4, accessory subunit): PMID 22543687, 20884641, 20863825, 19942298, 22593579, 23425693
- INS (insulin): PMID 21722594, 22069291, 24597633, 22234178, 23323803, 21592606
- PPARA (peroxisome proliferator activated receptor alpha): PMID 21615901, 20546257, 20371549, 20185806, 19858066, 20725514
- TIMP2 (TIMP metallopeptidase inhibitor 2): PMID 22571265, 22261714, 22261714, 22981741, 22136281
- IL10 (interleukin 10): PMID 24489087, 21030718, 21289232, 23071818, 22298451, 20599832
- APP (amyloid beta precursor protein): PMID 22166376, 22166376, 23197723, 23874687, 22620268, 22620268
- INSR (insulin receptor): PMID 21106874, 20599729, 21839075, 22036080, 23197113, 23367497
- GCG (glucagon): PMID 23829656, 23829656, 23631252, 20207816, 20207816, 20859539
- ADIPOR1 (adiponectin receptor 1): PMID 22971482, 21129760, 22820128, 21514306, 22120832
- NFKB2 (nuclear factor kappa B subunit 2): PMID 20653751, 22873050, 22989705, 22587907, 20695692, 22179086
- ABCA1 (ATP binding cassette subfamily A member 1): PMID 21862012, 24394674, 24394674, 22094332, 19997078, 20110608
- SLC7A1 (solute carrier family 7 member 1): PMID 20602174, 22609424, 22480361, 22135519, 23545406, 22774400
- PALS2 (protein associated with LIN7 2, MAGUK p55 family member): PMID 23358645, 21793336, 20110608, 20829614, 22236282, 22498097
- RNASEH2A (ribonuclease H2 subunit A): PMID 20495845, 23533381, 23108648, 23404530, 23404530, 21636793
- DPP4 (dipeptidyl peptidase 4): PMID 22192641, 23953179, 21177828, 24023014, 22923161, 21603986
- MAPK3 (mitogen-activated protein kinase 3): PMID 21621740, 23671727, 23337792, 22593579, 21532147, 22633083
- CBL (Cbl proto-oncogene): PMID 22126757, 21684317, 21088248, 21030263, 23644123, 21366664
- RHO (rhodopsin): PMID 23874818, 23557740, 22956604, 20847119, 19910632, 23631255
- TRAPPC9 (trafficking protein particle complex subunit 9): PMID 20160135, 20082560, 20146558, 22507688, 25010722, 22136281
- DECR1 (2,4-dienoyl-CoA reductase 1): PMID 21591687, 19920213, 24639901, 21962020, 21954843, 24229673
- NFKBIL1 (NFKB inhibitor like 1): PMID 23248200, 23121773, 23121773, 24100471, 20406215, 20406215
- SOD1 (superoxide dismutase 1): PMID 19925559, 20368229, 22830016, 21962020, 21637388, 22981416
- RUNX2 (RUNX family transcription factor 2): PMID 22886965, 23700717, 23700717, 22886403, 22886403
- SHBG (sex hormone binding globulin): PMID 24082557, 22999793, 22816533, 21326955, 24814528
- VCAM1 (vascular cell adhesion molecule 1): PMID 21088248, 21088248, 23139771, 24816434, 23635096, 23635096
- CYP2C8 (cytochrome P450 family 2 subfamily C member 8): PMID 23712614, 23370354, 23370354, 22625877, 20875371, 24324437
- FN1 (fibronectin 1): PMID 22550475, 21127991, 20438519, 22956604, 23533381, 23777507
- SERPINB2 (serpin family B member 2): PMID 20470302, 23175674, 21621740, 21621740, 22068809, 23091482
- SLC25A20 (solute carrier family 25 member 20): PMID 23770533, 22190910, 23197723, 23042096, 23300941, 23167766
- NFKB1 (nuclear factor kappa B subunit 1): PMID 19947950, 19997078, 20695692, 20004657, 20540935
- CCN2 (cellular communication network factor 2): PMID 22350950, 22550475, 20369462, 24100253, 21071958
- CYGB (cytoglobin): PMID 23712614, 22942318, 22126990, 19884280, 21697463, 22787115
- CYP26A1 (cytochrome P450 family 26 subfamily A member 1): PMID 21521770, 19884280, 19884280, 19884280, 19884280
- CXCL10 (C-X-C motif chemokine ligand 10): PMID 20206950, 20206950, 24953713, 22633083, 22633083
- IDE (insulin degrading enzyme): PMID 20945270, 21549699, 23512416, 24740421, 24793312
- LEP (leptin): PMID 21081243, 22444524, 24469868, 23328000, 23091482, 21835171
- GINS1 (GINS complex subunit 1): PMID 22649478, 22563432, 22673833, 20503262, 22020928
- CDK5 (cyclin dependent kinase 5): PMID 21892191, 24495352, 24495352, 23581463, 23581463, 22240811
- VEGFA (vascular endothelial growth factor A): PMID 19342033, 22879581, 21514683, 24913817, 20874769, 21532159
- TAOK1 (TAO kinase 1): PMID 24185678, 23211366, 21637388, 21185913, 20004657, 23524568
- IGFBP1 (insulin like growth factor binding protein 1): PMID 20130841, 22512403, 22512403, 20843793, 23197113, 23389468
- TP53 (tumor protein p53): PMID 21956786, 24913817, 21185913, 21396644, 23098518, 21418712
- ZNF273 (zinc finger protein 273): PMID 22735220, 23555749, 21480818, 23044303, 20713141, 20863381
- LDHA (lactate dehydrogenase A): PMID 23254291, 22609424, 21185913, 22701242, 24793312, 20500100
- ATP8A2 (ATPase phospholipid transporting 8A2): PMID 21862012, 23700793, 23024191, 21350615, 23794606, 22225857
- GLP1R (glucagon like peptide 1 receptor): PMID 22566747, 21144823, 22369345, 24879836, 22237690, 21732798
- HSD11B1 (hydroxysteroid 11-beta dehydrogenase 1): PMID 19787290, 21142615, 21710708, 20573187, 20371549, 20297952
- TCOF1 (treacle ribosome biogenesis factor 1): PMID 21264070, 21264070, 21396644, 21396644, 21396644
- ACE (angiotensin I converting enzyme): PMID 20134102, 22045829, 22873755, 24114819, 24667808, 24558317
- CXXC1 (CXXC finger protein 1): PMID 23070070, 19926086, 23121773, 22819112, 20130530
- DHFR (dihydrofolate reductase): PMID 22492524, 22068032, 22748806, 24972069, 22437669, 22916045
- ST3GAL4 (ST3 beta-galactoside alpha-2,3-sialyltransferase 4): PMID 22620268, 20566445, 23524568, 23738904, 20814070
- MMP2 (matrix metallopeptidase 2): PMID 20189191, 22571265, 22261714, 22261714, 22981741, 22136281
- RETN (resistin): PMID 20015525, 22971482, 21143189, 20560108, 22383630, 24684779
- DIANPH: PMID 22350950, 23238478, 20583206, 21514683, 22087029, 22571265
- EPHB2 (EPH receptor B2): PMID 21621740, 23494891, 20379769, 20130530, 19790233
- ROS1 (ROS proto-oncogene 1, receptor tyrosine kinase): PMID 23627890, 22634137, 24639901, 22277722, 24727493
- ALB (albumin): PMID 21312045, 23021797, 21823043, 20371128, 20482594, 21726916
- CASP3 (caspase 3): PMID 24185678, 22076002, 20164119, 23288158, 23795773, 20803306
- GPX1 (glutathione peroxidase 1): PMID 20566448, 22981416, 24622831, 22987311, 21341537, 22076494
- SLC2A4 (solute carrier family 2 member 4): PMID 21691037, 20854387, 22309242, 24972069, 23112392, 22120832
- SLC5A4 (solute carrier family 5 member 4): PMID 24668021, 23463735, 22650223, 25000147, 24444523, 23170914
- TNF (tumor necrosis factor): PMID 24626526, 20450929, 21255780, 19947950, 19953004, 23583338
- ISYNA1 (inositol-3-phosphate synthase 1): PMID 22543687, 21962020, 21704657, 19942298, 24454335, 22366335
- CEACAM1 (CEA cell adhesion molecule 1): PMID 22653908, 20130841, 20354684, 24124423, 22878908
- LPL (lipoprotein lipase): PMID 20467188, 20467188, 24005019, 21143189, 20854387, 23891275
- HBB (hemoglobin subunit beta): PMID 21339545, 23130322, 21537443, 20547473, 20371128, 22566747
- BCL2 (BCL2 apoptosis regulator): PMID 23298687, 23557740, 20164119, 22507688, 19956851, 20840470
- AGT (angiotensinogen): PMID 20467188, 23633075, 20438519, 19926086, 19997078, 22031275
- IL1B (interleukin 1 beta): PMID 20650758, 20410836, 22337228, 20919899, 20695692, 20185806
- EDN1 (endothelin 1): PMID 24482963, 24482963, 24482963, 21950726, 20884641, 23631255
- FABP4 (fatty acid binding protein 4): PMID 23525438, 23525438, 23041271, 21143189, 22886403, 22886403
- IRS4 (insulin receptor substrate 4): PMID 23091482, 20233219, 22663897, 21839075, 22309242, 23197113
- PITX1 (paired like homeodomain 1): PMID 21607771, 24229459, 24020899, 21498915, 20513338, 24814528

Compound: Pioglitazone
